# microtubule organizing center

Organism: Dictyostelium discoideum
Source: Gene Ontology annotations
Aspect: cellular component
Evidence codes: IBA biological aspect of ancestor; IDA direct assay; IEA electronic annotation

An intracellular structure that can catalyze gamma-tubulin-dependent microtubule nucleation and that can anchor microtubules by interacting with their minus ends, plus ends or sides.

Genes annotated directly (7):
- atg9 (autophagy protein 9): located in, IDA PMID:20070309
- DDB_G0269404 (hypothetical protein): located in, IDA PMID:28847951
- DDB_G0277115 (doublecortin domain-containing protein): is active in, IBA | located in, IDA PMID:21034843
- ponA (actin binding protein): located in, IDA PMID:2673549
- psaA (puromycin-sensitive aminopeptidase-like protein): located in, IDA PMID:22038042
- tsuA (ULK family protein kinase): colocalizes with, IDA PMID:18708585
- zizA (DOCK family protein): located in, IDA PMID:22366457

Genes annotated directly: is active in, IBA (4):
- DDB_G0285287 (hypothetical protein)
- eb1 (microtubule-associated protein EB1)
- hook (hook family protein)
- kif2 (kinesin family member 2)

Genes annotated directly: located in, IEA (9):
- DDB_G0278845 (NDR family protein kinase)
- cak1-1 (casein kinase I)
- spc97 (spindle pole body component 97)
- spg1 (small GTPase)
- ndrD (NDR family protein kinase)
- ndrC (NDR family protein kinase)
- DDB_G0282851 (hypothetical protein)
- cak1-2 (casein kinase I)
- spc98 (spindle pole body component 98)

Further genes annotated to more specific terms (76):
nek2, DDB_G0276109, DDB_G0293544, DDB_G0287165, eif3d, tubA, aarA, cycB, dynA, DDB_G0277077, ftcd, lis1, dhcA, aurK, mad1, DDB_G0285313, pppA, sepA, ngap, plk, tacc1, DDB_G0278793, exoc4, arpA, dynB,
mps1, ranA, ndrA, DDB_G0282485, sun1, numA, dicA, DDB_G0278809, DDB_G0275861, kif12, nudE, DDB_G0276689, pkaR, DDB_G0274013, DDB_G0292142, H3v1, xrcc2, cenA, DDB_G0281111, hspE-1, hspE-2, DDB_G0293032, tubC, kif6, dynD,
DDB_G0279649, svkA, uae1, tubB, DDB_G0272620, DDB_G0270150, DDB_G0283111, gskA, icpA, DDB_G0293498, scy1, phr2AB, pkaC, mtaA, DDB_G0288241, bloc1s2, DDB_G0286065, clasp, abpD, gpbB, fttB, DDB_G0290509, DDB_G0275495, cenB, orcB,
DDB_G0276805

Identifier: GO:0005815
Synonyms: microtubule organising centre; MTOC
Parent terms: is a cellular anatomical structure; part of microtubule cytoskeleton
Child terms with annotated genes: gamma-tubulin complex (4); centrosome (86); centriole (4)
